# Ectromelia virus ERPV secreted virulence factor

Organism: Homo sapiens
Source: Enrichr library Virus-Host PPI P-HIPSTer 2020
Set type: human proteins that interact, or are predicted to interact, with a virus or viral protein
Resource: http://phipster.org/

Genes (12):
AP2A1, GRB2, SFN, SRC, STAT1, STAT3, YWHAB, YWHAE, YWHAG, YWHAH, YWHAQ, YWHAZ
